Organism: Homo sapiens
Source: TFLink, small-scale evidence

Targets (2):
- CDKN2A (cyclin dependent kinase inhibitor 2A): chromatin immunoprecipitation assay, inferred by curator [GTRD, TFactS_via_DoRothea, TRRUST]; PMID 20624445, 11062467, 22761861, 15300007, 27924024, 29087512
- CDKN1A (cyclin dependent kinase inhibitor 1A): chromatin immunoprecipitation assay, inferred by curator [GTRD, TRRUST]; PMID 27924024, 29087512, 20624445

Transcription factor: TBX2 (T-box transcription factor 2)
